GO term: lipid oxidation
Species: Candida tropicalis MYA-3404
Database: Gene Ontology annotations
Description: The removal of one or more electrons from a lipid, with or without the concomitant removal of a proton or protons, by reaction with an electron-accepting substance, by addition of oxygen or by removal of hydrogen.
Identifier: GO:0034440
Parent terms: is a lipid modification
Child terms with annotated genes: fatty acid oxidation (7)
Aspect: biological process
Evidence codes: IEA electronic annotation

Genes annotated directly: acts upstream of or within, IEA (6):
CAP1, GLR1, GPX3, HOG1, PBS2, SSK2

Further genes annotated to more specific terms (7):
ALK8 CAT2 FOX2 PEX5 POX1 POX1-3 PXP2
